glycogen storage disease type VII pathway
Homo sapiens, Rat Genome Database Pathway Ontology annotations

A type of glycogen storage disease pathway involving muscle phosphofructokinase.

Identifier: PW:0001997
Synonyms: glycogen storage disease pathway, type VII; muscle phosphofructokinase deficiency pathway; phosphofructokinase myopathy pathway
Parent terms: is a glycogen storage disease pathway
Evidence codes: EXP inferred from experiment

Genes annotated directly: EXP from SMPDB (15):
- ALDOA (aldolase, fructose-bisphosphate A)
- BPGM (bisphosphoglycerate mutase)
- ENO1 (enolase 1)
- G6PC1 (glucose-6-phosphatase catalytic subunit 1)
- GALM (galactose mutarotase)
- GAPDH (glyceraldehyde-3-phosphate dehydrogenase)
- GPI (glucose-6-phosphate isomerase)
- HK2 (hexokinase 2)
- PANK1 (pantothenate kinase 1)
- PFKM (phosphofructokinase, muscle)
- PGAM1 (phosphoglycerate mutase 1)
- PGAM2 (phosphoglycerate mutase 2)
- PKLR (pyruvate kinase L/R)
- SLC2A2 (solute carrier family 2 member 2)
- TPI1 (triosephosphate isomerase 1)
